Organism: Rattus norvegicus
Source: MSigDB C2, Enrichment Map gene sets
Note: members projected from human orthologs

Genes (20):
- Cnga1 (cyclic nucleotide gated channel subunit alpha 1)
- Gnat1 (G protein subunit alpha transducin 1)
- Gnb1 (G protein subunit beta 1)
- Gnb5 (G protein subunit beta 5)
- Gngt1 (G protein subunit gamma transducin 1)
- Grk1 (G protein-coupled receptor kinase 1)
- Guca1a (guanylate cyclase activator 1A)
- Guca1b (guanylate cyclase activator 1B)
- Gucy2e (guanylate cyclase 2E)
- Gucy2f (guanylate cyclase 2F)
- Lrat (lecithin retinol acyltransferase)
- Pde6a (phosphodiesterase 6A)
- Pde6b (phosphodiesterase 6B)
- Rdh12 (retinol dehydrogenase 12)
- Rgs9 (regulator of G-protein signaling 9)
- Rgs9bp (regulator of G protein signaling 9 binding protein)
- Rho (rhodopsin)
- Rpe65 (retinoid isomerohydrolase RPE65)
- Sag (S-antigen visual arrestin)
- Slc24a1 (solute carrier family 24 member 1)

Pathway: PID_RHODOPSIN_PATHWAY
